Transcription factor: EPAS1 (endothelial PAS domain protein 1)
Species: Homo sapiens
Database: ChEA3 tissue library, retina
Content: genes co-expressed with the factor in samples of this tissue

Co-expressed genes (300):
WFS1, SELENOM, ELOVL7, TPP1, FLYWCH1, ATP6V0D1, TXNDC11, TRAPPC9, STIM1, TOM1, SEC14L2, FTL, OSBPL1A, NUCB1, PTGDS, BTD, IGFBP5, TEX264, GM2A, FRZB, EHD3, FBXO6, PKIG, ATP6AP1, MAN1C1,
PIP5K1C, HSD17B14, LSR, ITPKB, GPR108, WWP2, CLPTM1, LMF1, PLD3, BSG, EPHX1, ACO2, HMGCL, SCAMP4, PLTP, SYS1, TMEM109, TNK1, SNTA1, PDGFD, DGCR6L, CST3, LDHD, S1PR1, ALAS1,
VEGFB, PHYHD1, DCAKD, AC005682.6, PDPN, HDAC11, GHDC, ARHGEF3, PDK2, SLC26A11, SLC7A8, SLC4A4, OSBPL10, FCGRT, AC007325.4, TXN2, ALG12, SLC45A4, SIRT2, CYP27A1, LDLRAP1, SELENOW, SLC6A8, TENT5C, RILP,
OS9, LHFPL6, EMC3, FKBP2, MYH14, RNASEK, CYB5R1, GEM, TBL1X, GSN, CXCL16, SGK1, LMCD1, KLHL22, UNC5B, GOT2, SLC9A1, VPS18, STARD10, GDPD5, TANGO2, CYSTM1, TMEM38A, WDR81, ABR,
XAB2, REEP5, WLS, FGFRL1, ACOX2, EMC10, GPR146, NSFL1C, KLHL21, TTR, SPATA20, EXTL3, CLDN23, ABHD14A, SLC35H1, CDH3, LGALS3BP, SLC25A23, CHMP2A, PMEL, RAB3IL1, DPP7, SCARB1, TMEM205, RHBDD2,
NDUFB5, CHADL, PARVB, C16orf96, PITPNA, CA11, NDUFA13, SLC12A7, EEIG1, CYP2S1, PTK2B, COL9A3, BBLN, CSF1R, PEPD, SULF1, SGSH, MOCS1, ANGPTL2, RDH5, SHISA5, VPS11, CRISPLD1, DAAM2, ADAMTSL4,
ASAP3, CERS4, CIC, ALDOA, TNFSF13, GSX2, PPFIBP2, CYB5D2, OGDH, CC2D1A, SELENBP1, SLC26A7, RFTN1, PLCE1, CLDN19, PMP22, COL8A2, TMEM151A, PPARGC1A, PIGS, ASAH1, TYR, TSPAN10, OXA1L, GPR137,
NEU1, NDUFA3, TMEM184B, GPRC5C, SFRP5, NUDT7, TPD52L1, ZMYND15, MFRP, VWA5A, FN3K, COLEC12, PLCD1, BMF, COL9A2, LYRM9, ACP5, C1R, DIPK1A, ANKRD29, TMEM255A, ERICH6, TOR1AIP1, SLC25A11, TMEM51,
LRRN2, CCDC106, NRSN2, ARSA, MFAP3L, RAB11B, TPRN, TCF25, PLA2G6, AL513122.2, NAGA, VRK3, FAM53B, ASMTL, PPP2R5A, SLC45A2, ABCB9, CYB5R2, NFIX, CTSA, GSTK1, TMEM229B, BHLHE40, AC007325.2, NPC2,
RP11-3K24.1, SPNS1, PODNL1, SLC2A10, SFTPD, AQP1, CDH19, SMIM11, C17orf107, CDR2, IRF9, PLD5, PPP1R13B, BMP7, MED16, HACL2, TRAPPC6A, LNX2, ATP6V1F, HSBP1L1, SLC2A1, CBX3P7, ERGIC3, SLC2A12, SLC9A9,
FAM174B, PGR, FLOT2, MRPL40, PNKD, INPP5K, TECPR2, ZBTB4, PRKG1, SLC16A11, HMOX1, LGALS12, IL34, GPX4, KCNQ4, FKBP8, TSC22D4, TNFRSF14, SNX21, SLC22A8, ASPG, IFITM3, TSKU, ABHD14B, TMEM219,
MLST8, TMEM141, DHRS7B, TMBIM4, RAPSN, PRSS33, TRIM47, BTC, SLC29A4, MPP2, DEXI, EPB41L4B, BCO1, ITGB4, PRAF2, AC004754.3, NT5DC1, NFE2L1, GORASP1, PLK5, HS1BP3, FAM124A, CTSO, TMEM94, TAP1
